Relations of Homo sapiens ZMYM4 in curated interaction databases, through Pathway Commons

ZMYM4 interacts with ACTC1 (IntAct/BioGRID) [PMID 27705803]; ADNP (IntAct/BioGRID) [PMID 27705803]; AKAP1 (BioGRID) [PMID 34079125]; ALDH3B1 (BioGRID) [PMID 33961781]; APBB1 (IntAct) [PMID 24284412]; APEX1 (BioGRID) [PMID 34079125]; AR (BioGRID) [PMID 35785414]; AVPR2 (BioGRID) [PMID 33961781]; C1QTNF1 (BioGRID) [PMID 33961781]; CBX1 (IntAct/BioGRID) [PMID 26496610, 27705803, 35271311]; CBX3 (IntAct/BioGRID) [PMID 27705803, 34079125]; CBX6 (IntAct/BioGRID) [PMID 21282530]; CCT2 (IntAct/BioGRID) [PMID 27705803]; CDK8 (IntAct/BioGRID) [PMID 29568061]; CEP135 (IntAct) [PMID 35709258]; CFTR (IntAct) [PMID 36012204]; CHAMP1 (IntAct/BioGRID) [PMID 26496610]; CHD4 (IntAct/BioGRID) [PMID 27705803, 32744500]; CIPC (IntAct/BioGRID) [PMID 26186194, 28514442, 33961781]; CLEC3A (IntAct/BioGRID) [PMID 28514442]; CNGA3 (BioGRID) [PMID 33961781]; CRYAA (BioGRID) [PMID 33961781]; CSNK2B (BioGRID) [PMID 35271311]; CTCF (IntAct/BioGRID) [PMID 25416956]; CUL3 (IntAct/BioGRID) [PMID 21145461, 35563538].
ZMYM4 interacts with DOT1L (BioGRID) [PMID 35850772]; DYNLL1 (IntAct/BioGRID) [PMID 20360068, 26496610, 27705803, 33961781, 35271311]; DYNLL2 (IntAct/BioGRID) [PMID 27705803, 33961781, 35271311]; E2F6 (IntAct/BioGRID) [PMID 27705803]; EEF1AKMT3 (BioGRID) [PMID 33961781]; EGFR (BioGRID) [PMID 28065597]; ELF1 (IntAct/BioGRID) [PMID 35140242]; ELF4 (IntAct/BioGRID) [PMID 35140242]; ESR1 (IntAct/BioGRID) [PMID 31527615]; ESR2 (BioGRID) [PMID 29509190]; EZH2 (BioGRID) [PMID 27634302]; F12 (BioGRID) [PMID 33961781]; FBL (BioGRID) [PMID 26186194]; FEV (IntAct/BioGRID) [PMID 35140242]; FHL2 (IntAct/BioGRID) [PMID 25416956]; FHL3 (BioGRID) [PMID 33961781]; FOXE1 (IntAct/BioGRID) [PMID 25609649]; FOXJ2 (IntAct/BioGRID) [PMID 25609649]; GBA1LP (BioGRID) [PMID 33961781]; GMNN (BioGRID) [PMID 26344197]; GPR45 (BioGRID) [PMID 33961781]; H1-1 (IntAct/BioGRID) [PMID 30021884]; H2AZ1 (BioGRID) [PMID 35271311]; H2BC10 (BioGRID) [PMID 34079125]; H2BC21 (BioGRID) [PMID 35271311].
ZMYM4 interacts with H2BC4 (BioGRID) [PMID 34079125]; H2BC6 (BioGRID) [PMID 34079125]; H2BC7 (BioGRID) [PMID 34079125]; H2BC8 (BioGRID) [PMID 34079125]; H3-3A (BioGRID) [PMID 36089195]; H3-3B (BioGRID) [PMID 36089195]; H3-4 (BioGRID) [PMID 20850016]; H3C1 (IntAct/BioGRID) [PMID 29568061, 36089195]; H3C10 (IntAct/BioGRID) [PMID 29568061, 36089195]; H3C11 (IntAct/BioGRID) [PMID 29568061, 36089195]; H3C12 (IntAct/BioGRID) [PMID 29568061, 36089195]; H3C2 (IntAct/BioGRID) [PMID 29568061, 36089195]; H3C3 (IntAct/BioGRID) [PMID 29568061, 36089195]; H3C4 (IntAct/BioGRID) [PMID 29568061, 36089195]; H3C6 (IntAct/BioGRID) [PMID 29568061, 36089195]; H3C7 (IntAct/BioGRID) [PMID 29568061, 36089195]; H3C8 (IntAct/BioGRID) [PMID 29568061, 36089195]; H4C1 (BioGRID) [PMID 30804502]; H4C11 (BioGRID) [PMID 30804502]; H4C12 (BioGRID) [PMID 30804502]; H4C13 (BioGRID) [PMID 30804502]; H4C14 (BioGRID) [PMID 30804502]; H4C15 (BioGRID) [PMID 30804502]; H4C16 (BioGRID) [PMID 30804502]; H4C2 (BioGRID) [PMID 30804502].
ZMYM4 interacts with H4C3 (BioGRID) [PMID 30804502]; H4C4 (BioGRID) [PMID 30804502]; H4C5 (BioGRID) [PMID 30804502]; H4C6 (BioGRID) [PMID 30804502]; H4C8 (BioGRID) [PMID 30804502]; H4C9 (BioGRID) [PMID 30804502]; HMGA1 (BioGRID) [PMID 35271311]; HMGN5 (BioGRID) [PMID 35271311]; HNF1A (IntAct/BioGRID) [PMID 35140242]; HNF1B (IntAct/BioGRID) [PMID 35140242]; HNF4A (IntAct/BioGRID) [PMID 35140242]; HNRNPL (BioGRID) [PMID 28611215]; HTRA2 (IntAct/BioGRID) [PMID 31617661]; ILVBL (IntAct/BioGRID) [PMID 27705803, 33961781]; IMMP2L (IntAct/BioGRID) [PMID 31617661]; KDM1A (IntAct/BioGRID) [PMID 27705803]; KDR (IntAct/BioGRID) [PMID 35384245]; KIF14 (BioGRID) [PMID 31586073]; KLF15 (IntAct/BioGRID) [PMID 35140242]; KLF3 (IntAct/BioGRID) [PMID 35140242]; KLF5 (IntAct/BioGRID) [PMID 35140242]; KLF8 (IntAct/BioGRID) [PMID 35140242]; KLHL13 (IntAct/BioGRID) [PMID 19615732]; LHX2 (IntAct/BioGRID) [PMID 35140242]; LHX4 (IntAct/BioGRID) [PMID 35140242].
ZMYM4 interacts with LIMS1 (IntAct/BioGRID) [PMID 23414517]; LYPD6B (BioGRID) [PMID 33961781]; MAD2L2 (BioGRID) [PMID 30154076]; MATR3 (BioGRID) [PMID 29884807]; MEN1 (BioGRID) [PMID 35850772]; MKI67 (IntAct/BioGRID) [PMID 26949251]; MOV10 (BioGRID) [PMID 22658674]; MYB (IntAct/BioGRID) [PMID 35140242]; MZF1 (BioGRID) [PMID 33961781]; NEK4 (IntAct/BioGRID) [PMID 25798074]; NEUROG3 (BioGRID) [PMID 33961781]; NFIC (IntAct/BioGRID) [PMID 35140242]; NFIX (IntAct/BioGRID) [PMID 35140242]; NLE1 (BioGRID) [PMID 37689310]; NUCKS1 (BioGRID) [PMID 35271311]; NUMA1 (BioGRID) [PMID 35271311]; NUP43 (BioGRID) [PMID 37689310]; NXF1 (BioGRID) [PMID 22658674]; OPTN (IntAct) [PMID 32814053]; PARP1 (BioGRID) [PMID 34079125]; PAX6 (IntAct/BioGRID) [PMID 35140242]; PCK2 (IntAct/BioGRID) [PMID 28514442, 33961781]; PFN1 (BioGRID) [PMID 33596420]; PLEKHA4 (BioGRID) [PMID 31091453]; POGZ (BioGRID) [PMID 20850016, 33961781].
ZMYM4 interacts with POLR1E (BioGRID) [PMID 34079125]; POLR1G (BioGRID) [PMID 34079125]; PYHIN1 (IntAct/BioGRID) [PMID 25665578]; QPRT (BioGRID) [PMID 33961781]; RCOR1 (IntAct/BioGRID) [PMID 27705803, 33961781]; RHOA (IntAct) [PMID 34591642]; RHOC (IntAct/BioGRID) [PMID 28514442, 33961781]; RNF19B (IntAct/BioGRID) [PMID 28514442, 33961781]; RNF4 (BioGRID) [PMID 29180619]; ROR2 (BioGRID) [PMID 25416956]; RUNX1 (IntAct) [PMID 35914814]; RUNX1T1 (IntAct/BioGRID) [PMID 25416956]; SCGN (IntAct/BioGRID) [PMID 26186194, 28514442, 33961781]; SLX4 (BioGRID) [PMID 37071664]; SNRPE (IntAct/BioGRID) [PMID 27705803]; SOX5 (IntAct/BioGRID) [PMID 35140242]; SRPK2 (BioGRID) [PMID 26167880]; SUMO2 (BioGRID) [PMID 19394292]; SUPT5H (BioGRID) [PMID 29395067]; TBR1 (IntAct/BioGRID) [PMID 35140242]; TBX5 (BioGRID) [PMID 35182466]; TBXT (IntAct/BioGRID) [PMID 35140242]; TERF2IP (BioGRID) [PMID 34079125]; TIPARP (BioGRID) [PMID 35439318]; TLX1 (IntAct/BioGRID) [PMID 35140242].
ZMYM4 interacts with TP53 (BioGRID) [PMID 34795231]; TRIM28 (IntAct/BioGRID) [PMID 27705803]; TUBB (BioGRID) [PMID 33961781]; TUBB2A (BioGRID) [PMID 33961781]; TUBB2B (BioGRID) [PMID 33961781]; TUBB4B (BioGRID) [PMID 33961781]; TUBB6 (BioGRID) [PMID 33961781]; TXNL4B (BioGRID) [PMID 33961781]; UBQLN1 (IntAct/BioGRID) [PMID 25416956, 26344197]; UBQLN4 (IntAct/BioGRID) [PMID 27705803]; VIRMA (BioGRID) [PMID 29507755]; YY1 (IntAct/BioGRID) [PMID 35140242]; YY1AP1 (IntAct/BioGRID) [PMID 28514442, 33961781]; ZMYM2 (IntAct/BioGRID) [PMID 18806873, 27705803, 32891193, 33961781]; ZMYM3 (IntAct/BioGRID) [PMID 27705803, 28242625]; ZNF174 (BioGRID) [PMID 33961781]; ZNF385C (BioGRID) [PMID 33961781]; ZNF460 (BioGRID) [PMID 33961781]; ZNF668 (BioGRID) [PMID 33961781]; ZRANB1 (BioGRID) [PMID 35944360]; ZRANB2 (IntAct/BioGRID) [PMID 27705803]; ZSCAN21 (BioGRID) [PMID 33961781]; ZSCAN5A (IntAct/BioGRID) [PMID 26496610, 27705803, 28514442, 33961781]; ZSWIM9 (IntAct/BioGRID) [PMID 27705803].